Organism: Bos taurus
Source: Gene Ontology annotations
Aspect: biological process
Evidence codes: IBA biological aspect of ancestor; IEA electronic annotation; ISS sequence or structural similarity

Genes annotated directly (4):
- AIF1 (allograft inflammatory factor 1): involved in, ISS
- CREB3 (cAMP responsive element binding protein 3): involved in, IEA; ISS
- CXCL17 (C-X-C motif chemokine ligand 17): involved in, ISS; IBA; IEA
- S100A14 (S100 calcium binding protein A14): involved in, IBA; IEA

Genes annotated directly: involved in, IEA (7):
CCL5, CCR1, CCR2, CX3CR1, CXCL10, LGMN, LOC529196

GO term: positive regulation of monocyte chemotaxis
Any process that increases the frequency, rate, or extent of monocyte chemotaxis.
Identifier: GO:0090026
Parent terms: is a positive regulation of leukocyte chemotaxis; is a positive regulation of mononuclear cell migration; is a regulation of monocyte chemotaxis
Regulates: positively regulates monocyte chemotaxis
